L-asparagine:oxo-acid transaminase activity
Arabidopsis thaliana, Gene Ontology annotations

Catalysis of the reaction: L-asparagine + a 2-oxocarboxylate = 2-oxosuccinamate + an L-alpha-amino acid.

Identifier: GO:0047297
Synonyms: asparagine-oxo-acid aminotransferase activity; asparagine-oxo-acid transaminase activity
Parent terms: is a amino acid transaminase activity
Aspect: molecular function
Evidence codes: IEA electronic annotation

Genes annotated directly (1):
- AGT (alanine:glyoxylate aminotransferase): enables, IEA
